# AD000090.2

Organism: Homo sapiens
Source: miEAA, NPInter precursor

microRNAs (5):
hsa-mir-216b, hsa-mir-206, hsa-mir-448, hsa-mir-6807, hsa-mir-107
